anterograde dendritic transport of neurotransmitter receptor complex (GO:0098971)
Homo sapiens, miEAA, GO Annotations indirect mature

microRNAs (171):
hsa-miR-1-3p, hsa-miR-103a-3p, hsa-miR-106b-5p, hsa-miR-10a-5p, hsa-miR-1226-5p, hsa-miR-1228-3p, hsa-miR-1265, hsa-miR-128-3p, hsa-miR-129-5p, hsa-miR-1292-5p, hsa-miR-1296-5p, hsa-miR-1304-5p, hsa-miR-1343-5p, hsa-miR-140-3p, hsa-miR-142-3p, hsa-miR-146b-3p, hsa-miR-15a-5p, hsa-miR-15b-5p, hsa-miR-16-5p, hsa-miR-17-5p, hsa-miR-181a-5p, hsa-miR-181b-5p, hsa-miR-181c-5p, hsa-miR-181d-5p, hsa-miR-183-5p,
hsa-miR-186-5p, hsa-miR-1914-3p, hsa-miR-192-5p, hsa-miR-195-5p, hsa-miR-203a-3p, hsa-miR-204-3p, hsa-miR-2053, hsa-miR-2054, hsa-miR-215-5p, hsa-miR-216b-3p, hsa-miR-222-3p, hsa-miR-25-3p, hsa-miR-30a-5p, hsa-miR-30b-5p, hsa-miR-30c-5p, hsa-miR-30d-5p, hsa-miR-30e-5p, hsa-miR-3121-3p, hsa-miR-3147, hsa-miR-3173-5p, hsa-miR-3184-5p, hsa-miR-3190-5p, hsa-miR-32-3p, hsa-miR-32-5p, hsa-miR-324-5p,
hsa-miR-329-3p, hsa-miR-335-5p, hsa-miR-34a-5p, hsa-miR-3605-5p, hsa-miR-3606-3p, hsa-miR-3617-5p, hsa-miR-362-3p, hsa-miR-363-3p, hsa-miR-3667-3p, hsa-miR-367-3p, hsa-miR-3675-3p, hsa-miR-374c-5p, hsa-miR-376a-3p, hsa-miR-382-5p, hsa-miR-3914, hsa-miR-3926, hsa-miR-3941, hsa-miR-3945, hsa-miR-410-3p, hsa-miR-423-5p, hsa-miR-424-5p, hsa-miR-4253, hsa-miR-4255, hsa-miR-4282, hsa-miR-4292,
hsa-miR-4294, hsa-miR-4325, hsa-miR-4424, hsa-miR-4425, hsa-miR-4432, hsa-miR-4468, hsa-miR-4471, hsa-miR-4486, hsa-miR-4496, hsa-miR-450a-1-3p, hsa-miR-4512, hsa-miR-451b, hsa-miR-4524a-5p, hsa-miR-4524b-5p, hsa-miR-4646-5p, hsa-miR-4649-5p, hsa-miR-466, hsa-miR-4672, hsa-miR-4682, hsa-miR-4696, hsa-miR-4716-3p, hsa-miR-4722-5p, hsa-miR-4723-5p, hsa-miR-4724-3p, hsa-miR-4747-5p,
hsa-miR-4789-3p, hsa-miR-4793-3p, hsa-miR-485-5p, hsa-miR-497-5p, hsa-miR-503-5p, hsa-miR-508-5p, hsa-miR-513a-3p, hsa-miR-513c-3p, hsa-miR-5194, hsa-miR-5196-5p, hsa-miR-5197-3p, hsa-miR-520f-5p, hsa-miR-548av-3p, hsa-miR-548g-3p, hsa-miR-548s, hsa-miR-548u, hsa-miR-5684, hsa-miR-5698, hsa-miR-603, hsa-miR-6073, hsa-miR-6081, hsa-miR-610, hsa-miR-6124, hsa-miR-6165, hsa-miR-633,
hsa-miR-641, hsa-miR-646, hsa-miR-6501-3p, hsa-miR-6512-3p, hsa-miR-655-3p, hsa-miR-661, hsa-miR-6720-5p, hsa-miR-6729-5p, hsa-miR-6734-5p, hsa-miR-6738-5p, hsa-miR-6750-3p, hsa-miR-6771-3p, hsa-miR-6791-5p, hsa-miR-6794-5p, hsa-miR-6799-3p, hsa-miR-6828-5p, hsa-miR-6834-5p, hsa-miR-6838-5p, hsa-miR-6849-3p, hsa-miR-6862-5p, hsa-miR-6868-3p, hsa-miR-6870-5p, hsa-miR-6894-5p, hsa-miR-6895-5p, hsa-miR-7-5p,
hsa-miR-7111-5p, hsa-miR-7160-3p, hsa-miR-7161-5p, hsa-miR-765, hsa-miR-766-3p, hsa-miR-7703, hsa-miR-7852-3p, hsa-miR-7976, hsa-miR-7977, hsa-miR-8055, hsa-miR-8059, hsa-miR-8077, hsa-miR-8485, hsa-miR-873-5p, hsa-miR-874-3p, hsa-miR-892a, hsa-miR-922, hsa-miR-92a-3p, hsa-miR-92b-3p, hsa-miR-939-3p, hsa-miR-939-5p
